Organism: Homo sapiens
Source: CellMarker 2.0
Tissue: Heart
Condition: normal

Marker genes (4):
- STAB1 (stabilin 1): experiment (PMID 33017217)
- CD163 (CD163 molecule): experiment (PMID 33017217)
- MERTK (MER proto-oncogene, tyrosine kinase): experiment (PMID 33017217)
- MRC1 (mannose receptor C-type 1): experiment (PMID 33017217)

Cell type: M2 macrophage, Heart
Cell Ontology: CL:0000890
Papers: Single-Cell Transcriptome Analysis Reveals Dynamic Cell Populations and Differential Gene Expression Patterns in Control and Aneurysmal Human Aortic Tissue. Circulation 2020 (PMID 33017217)
